Curated Gene Ontology annotations of one organism
Evidence codes: EXP inferred from experiment

extracellular region (cellular component, GO:0005576)
- P0DOZ2 (Conotoxin AusB): located in, EXP PMID:27801785
- P0DL39 (Alpha-conotoxin AusIA): located in, EXP PMID:25194747

Organism: Conus australis
